Organism: Mus musculus
Source: Gene Ontology annotations
Aspect: biological process
Evidence codes: IMP mutant phenotype

Genes annotated directly (1):
- Trem2 (triggering receptor expressed on myeloid cells 2): involved in, IMP PMID:30548312

GO term: positive regulation of complement activation, classical pathway
Any process that activates or increases the frequency, rate or extent of complement activation by the classical pathway.
Identifier: GO:0045960
Synonyms: positive regulation of complement cascade, classical pathway; up regulation of complement activation, classical pathway; up-regulation of complement activation, classical pathway; upregulation of complement activation, classical pathway
Parent terms: is a positive regulation of humoral immune response mediated by circulating immunoglobulin; is a regulation of complement activation, classical pathway; is a positive regulation of complement activation
Regulates: positively regulates complement activation, classical pathway
